Organism: Xenopus laevis
Source: Alliance of Genome Resources disease annotations
Evidence codes: IEA electronic annotation

Associated genes (2):
- vps11.L (VPS11, CORVET/HOPS core subunit L homeolog): implicated via orthology, IEA based on VPS11 (Hsa)
- vps11.S (VPS11, CORVET/HOPS core subunit S homeolog): implicated via orthology, IEA based on VPS11 (Hsa)

Disease: dystonia 32
A dystonia characterized by onset of symptoms in adulthood, sustained or intermittent muscle contractions causing abnormal movements or posturing. The disorder is slowly progressive with eventual generalized involvement of the limbs, trunk, neck, and larynx, resulting in dysarthria and dysphagia. Brain imaging may show abnormalities in the basal ganglia that has material basis in homozygous mutation in the VPS11 gene on chromosome 11q23.
Identifier: DOID:0060939
Synonyms: DYT32
Parent terms: is a autosomal recessive disease; is a dystonia
